# positive regulation of mitochondrial fission (GO:0090141)

Organism: Rattus norvegicus
Source: miEAA, GO Annotations indirect mature

microRNAs (1):
rno-miR-145-5p
